# SUI1

Organism: Saccharomyces cerevisiae
Source: YeastEnrichr library PPI Hubs BioGRID 2018
Set type: interaction partners of the named gene

Genes (56):
- CAR2 (ornithine-oxo-acid transaminase)
- SSZ1 (ribosome-associated complex protein SSZ1)
- RPN1 (proteasome regulatory particle base subunit RPN1)
- NAB2 (mRNA-binding protein NAB2)
- CDC60 (leucine--tRNA ligase CDC60)
- HCR1 (translation initiation factor eIF3 core subunit j)
- PIL1 (lipid-binding protein PIL1)
- DHH1 (DExD/H-box ATP-dependent RNA helicase DHH1)
- NAS6 (Nas6p)
- AAT2 (aspartate transaminase AAT2)
- TIF4632 (translation initiation factor eIF4G)
- PRE9 (proteasome core particle subunit alpha 3)
- CPR1 (peptidylprolyl isomerase CPR1)
- TIF5 (translation initiation factor eIF5)
- POC4 (Poc4p)
- TIF34 (translation initiation factor eIF3 subunit i)
- ACS2 (acetate--CoA ligase ACS2)
- ARG4 (argininosuccinate lyase ARG4)
- RIO2 (protein kinase RIO2)
- SSB2 (Hsp70 family ATPase SSB2)
- YDL124W (aldo-keto reductase superfamily protein)
- RPN9 (proteasome regulatory particle lid subunit RPN9)
- ILS1 (isoleucine--tRNA ligase ILS1)
- PRE10 (proteasome core particle subunit alpha 7)
- RPG1 (translation initiation factor eIF3 core subunit a)
- CRN1 (coronin)
- TIF35 (translation initiation factor eIF3 core subunit g)
- RPT6 (proteasome regulatory particle base subunit RPT6)
- SUI2 (translation initiation factor eIF2 subunit alpha)
- PDC5 (indolepyruvate decarboxylase 5)
- GRS1 (glycine--tRNA ligase)
- TRR1 (thioredoxin-disulfide reductase TRR1)
- PXA2 (ATP-binding cassette long-chain fatty acid transporter PXA2)
- RPS0A (40S ribosomal protein uS2 RPS0A)
- NIP1 (translation initiation factor eIF3 core subunit c)
- PXA1 (ATP-binding cassette long-chain fatty acid transporter PXA1)
- PRT1 (translation initiation factor eIF3 core subunit b)
- DED81 (asparagine--tRNA ligase DED81)
- GCD6 (translation initiation factor eIF2B catalytic subunit epsilon)
- SUI3 (translation initiation factor eIF2 subunit beta)
- THR4 (threonine synthase THR4)
- TIF4631 (translation initiation factor eIF4G)
- ERG20 (bifunctional (2E,6E)-farnesyl diphosphate synthase/dimethylallyltranstransferase)
- ALA1 (alanine--tRNA ligase)
- RVS167 (amphiphysin)
- SHE2 (She2p)
- TPS1 (alpha,alpha-trehalose-phosphate synthase (UDP-forming) TPS1)
- ADH4 (alcohol dehydrogenase ADH4)
- ENP1 (snoRNA-binding rRNA-processing protein ENP1)
- GCD7 (translation initiation factor eIF2B subunit beta)
- MPC54 (Mpc54p)
- GCD10 (tRNA 1-methyladenosine methyltransferase subunit GCD10)
- RLI1 (Fe-S cluster-binding ribosome biosynthesis protein)
- ERG10 (acetyl-CoA C-acetyltransferase)
- TIF11 (translation initiation complex factor eIF1A)
- HYP2 (translation elongation factor eIF-5A)
